# PMC9036065-Table8.XLSX-SP42 Vs SP LP42 Up-Targets

Organism: Homo sapiens
Source: Enrichr library Rummagene signatures
Set type: gene sets mined from supplementary tables of open-access papers
Resource: https://rummagene.com/

Labelled up (159):
METTL1 HNRNPUL2 CDK4 SLC35A5 TUBGCP6 BSCL2 PPP6R2 KCNQ1 PLXNB2 TUT1 PFKFB4 ANO5 VPS72 KRTAP5-4 TALDO1 UGT1A9 EGFL7 ASPNAT CPSF4 NSD2 GATD1 STAU1 ABO TRPV2 ZKSCAN5
GALNT10 EML3 B3GAT3 UGT1A8 PIP5K1A EEF1AKMT3 ATRIP ATP5MF POLR2G TUBB1 SETDB1 BUB1 UGT1A4 ZBTB3 ARPC1A SEC23B WDR11 TREX1 LBHD1 VPS13B NELFA ARMCX3 ST6GALNAC2 PTCD1 MALL
SEMA6C DTD1 ANXA9 PDAP1 EPS8L2 RPLP2 GABPB2 GANAB NELFCD IRAK1BP1 MOV10L1 ZNF287 STX5 AANAT SHISA5 PNPLA2 OS9 CYGB IL11 CD151 SUFU INA NXF1 MAPK12 SLC25A22
TAF5 TTC9C OTOS DENND6B UBXN1 RBBP9 UGT1A1 DZANK1 ZNF394 UGT1A3 PRELID3B TMEM223 CCDC51 POLR3F TIPE2 FBXW12 UGT1A6 AVIL PDCD11 TRABD INTS5 TMEM179B UCN2 SLC17A6 ATG3
CENPV AGPAT2 DDX27 NEURL1 BNIPL POLN MXRA7 KCNB1 ARMCX1 CALHM1 CALHM2 LYSMD1 PCGF6 SEC14L1 RGS22 UGT1A7 PLXNB1 CEND1 NPHP1 NEK10 CCDC80 CALHM3 LRRC75A TSFM TMEM80
UGT1A10 MINDY1 UBB CD81 DUSP8 ST6GALNAC1 PRUNE1 TMOD4 TSPAN31 ARMCX2 ARL3 HDAC10 SFXN2 TSSC4 ZNFX1 CERS2 RHBDF2 CTDSP2 HAND1 COL7A1 TSPAN32 AGAP2 PIGL ARPC1B PANX2
BTLA ROM1 CTSZ MTA2 TRIM8 PHIP CDC42SE1 UGT1A5 TAF6L

Study: PMC9036065
